Organism: Homo sapiens
Source: Harmonizome dataset DisGeNET Gene-Disease Associations
Set type: disease
Association: gene-disease associations curated from genetic association studies
Measurement: genetic association by data aggregation from genome-wide association and other genetic association studies

Genes (24):
CACNA2D1 GPD1L KCNH2 GNAI2 HCN4 KCNE3 CACNA1C KCNJ8 SCN3B SCN10A CACNB2 ABCC9 JUP CALM2 RANGRF SLMAP SCN2B KCND3 SCN5A KCNE5 AKAP9 TRPM4 PKP2 SCN1B

Set: Paroxysmal Ventricular Tachycardia
Link: https://www.disgenet.org/browser/0/1/0/C0030591
